GO term: fatty acid amide hydrolase activity
Species: Schizosaccharomyces pombe
Database: Gene Ontology annotations
Description: Catalysis of the hydrolysis of a fatty acid amide to yield a fatty acid.
Identifier: GO:0017064
Parent terms: is a hydrolase activity, acting on carbon-nitrogen (but not peptide) bonds, in linear amides
Aspect: molecular function
Evidence codes: ISO sequence orthology; ISS sequence or structural similarity

Genes annotated directly (2):
- fah2 (fatty-acid amide hydrolase): enables, ISS
- fah1 (acetamidase): enables, ISO
